Organism: Mus musculus
Source: Alliance of Genome Resources disease annotations
Evidence codes: IEA electronic annotation

Associated genes (1):
- Tpp1 (tripeptidyl peptidase I): implicated via orthology, IEA based on TPP1 (Hsa)

Disease: autosomal recessive spinocerebellar ataxia 7
An autosomal recessive cerebellar ataxia that is characterized by onset of progressive gait difficulties, eye movement abnormalities, and dysarthria in the first or second decade of life and that has material basis in compound heterozygous mutation in the TPP1 gene on chromosome 11p15.
Identifier: DOID:0080059
Synonyms: childhood-onset autosomal recessive slowly progressive spinocerebellar ataxia; SCAR7
Parent terms: is a autosomal recessive cerebellar ataxia
